Organism: Homo sapiens
Source: Harmonizome dataset GO Biological Process Annotations 2023
Set type: biological process
Association: gene-biological process associations from curated gene annotations
Measurement: association by literature curation

Genes (526):
ACTN4, ADAM8, ADGRV1, ADIPOQ, ADRA1B, ADRA1D, ADRA2A, ADRA2B, ADRA2C, ADRB2, ADRB3, AGER, AGT, AKAP13, AKR1C2, AKR1C3, ALOX12B, ALPK1, AMH, ANGPT1, ANKRD17, APOL2, APP, ARRDC3, ART4,
ATP2C1, AVPI1, AVPR1B, AXL, BAX, BBC3, BCAP31, BCAR3, BCL10, BCLAF1, BECN1, BID, BIRC2, BIRC3, BMP2, BMP4, BMP6, BMP7, BMPR1A, BMPR2, BOK, BRD4, BST2, C18orf32, C1QBP,
C1QTNF4, CALCR, CANT1, CARD11, CARD16, CARD9, CARTPT, CASP1, CASP10, CASP8, CASS4, CAV1, CAV2, CBL, CC2D1A, CCDC22, CCL19, CCL21, CCL3, CCL4, CCL5, CCR7, CD27, CD4, CD40,
CD74, CD81, CD86, CDH13, CDK5RAP3, CFLAR, CHI3L1, CHRNA7, CHUK, CLEC6A, CLEC7A, CNTN1, CORO7, CPNE1, CRIPTO, CSF3, CX3CL1, CX3CR1, CXXC5, DAB2, DAB2IP, DCN, DDIT3, DDR1, DDR2,
DDX1, DDX21, DDX3X, DHX15, DHX33, DHX36, DLG5, DNM1L, DOK2, DOK3, DOK4, DOK5, DOK6, DUSP19, ECM1, ECT2, EDA2R, EDAR, EEF1D, EGF, EGFR, EIF2AK2, ENG, EP300, EPHA8,
ERBB2, ERBB3, ETFA, EXTL3, F10, F2R, F2RL1, F7, FADD, FAM110C, FASLG, FCRL3, FERMT2, FFAR4, FGF1, FGF10, FGF2, FGFR1, FGFR2, FGFR3, FGR, FIS1, FKBP1A, FLCN, FLNA,
FLT1, FLT3, FLT4, FN1, FNIP1, FRMD1, FRMD6, FSHR, GAPDH, GAS6, GATA3, GCNT2, GDF15, GET1, GFRAL, GH1, GHRL, GJA1, GOLPH3, GOLT1B, GPER1, GPHRA, GPR37, GPR37L1, GPR61,
GPR62, GPRC5B, GRM4, GSDME, HAX1, HBEGF, HCLS1, HCST, HDAC3, HEXIM1, HGF, HIP1, HLA-DRB1, HMGB1, HMOX1, HPSE, HRAS, HSP90AA1, HSP90AB1, HTR2B, HTR6, IAPP, IFI35, IFIT5, IGF1,
IGF1R, IGF2, IGFBP6, IKBKB, IKBKE, IKBKG, IL11, IL12B, IL18, IL1B, IL23A, IL26, IL6, ILK, INAVA, INS, INSR, IQCJ-SCHIP1, IQGAP1, IRAK1, IRAK4, ITGAV, ITGB1, ITGB1BP1, JAK2,
JCAD, JMJD8, KDR, KIAA0319, KIT, KSR1, LACRT, LAMTOR1, LAMTOR2, LAMTOR3, LAMTOR4, LAMTOR5, LAPTM5, LARS1, LCK, LEP, LGALS1, LGALS9, LIF, LILRP2, LIMS1, LIN28A, LITAF, LPAR1, LRP2,
LRRC19, LTB, LTBR, LTF, LURAP1, LYN, MALT1, MAP3K14, MAP3K3, MAP3K7, MAP4K1, MAVS, MAZ, MC1R, MFHAS1, MIB2, MID2, MIER1, MIOS, MLST8, MMP8, MOS, MST1R, MTDH, MUL1,
MUSK, MYD88, MYDGF, MYO1C, MYOC, MYORG, NCF1, NDFIP1, NDFIP2, NEDD4, NEK6, NEUROD2, NFAT5, NHERF1, NKX3-1, NLGN1, NLRP12, NLRP3, NOD1, NOD2, NODAL, NOS1AP, NR3C2, NTRK1, NTRK2,
NTRK3, NTS, NUP62, NUP93, NUPR1, OR51E2, OSBPL8, OSM, P2RX2, P2RX3, P2RX4, P2RX5, P2RY12, PARK7, PARP1, PDCD4, PDGFA, PDGFB, PDGFC, PDGFD, PDGFRA, PDGFRB, PELI1, PELI2, PHB1,
PHB2, PIK3AP1, PIK3CA, PIK3CB, PIK3CD, PIK3CG, PIK3R5, PIM2, PINK1, PLCE1, PLCG2, PLEKHF1, PLK2, PLXNB1, PMAIP1, POMC, PPARG, PPIA, PPM1A, PPP5C, PRKCB, PRKD1, PRKD2, PRKN, PTK2,
PTP4A3, PTPN6, PTPRC, PTPRJ, PYCARD, RACK1, RAF1, RAMP3, RAPGEF2, RASD2, RBCK1, RBPMS, REL, RELA, RELN, RET, RFPL1, RFPL2, RFPL3, RFPL4A, RFPL4AL1, RHEBP1, RHOA, RHOC, RICTOR,
RIPK1, RIPK2, RIT2, RNF13, RNF31, ROCK1, ROCK2, ROR1, ROR2, RPL17, RPL37, RPS15, RPS20, RPS3, RPTOR, RRAGA, RRAGB, RRAGD, RTKN2, RTN4, RUNDC3A, RYK, S100A12, S100A13, S100A4,
S100A8, S100A9, S100B, SASH1, SCHIP1, SCTR, SEC13, SECTM1, SEH1L, SELP, SEMA3E, SEMA4D, SEMA5A, SEPTIN4, SH2B1, SHARPIN, SHC1, SHISA5, SIAH1, SIRT1, SLC20A1, SLC35B2, SLC38A9, SLC44A2, SMAD4,
SMCR8, SOD1, SOX11, SOX2, SOX9, SPATC1L, SPHK1, SPHK2, SPRY2, SRC, STYXL1, TAB2, TAB3, TAOK2, TBK1, TBX1, TCF7L2, TCIM, TEK, TERF2IP, TFG, TFRC, TGFB1, TGFB2, TGFB3,
TGFBR1, TGM2, THBS1, THPO, TIAL1, TICAM1, TICAM2, TIFA, TIPE3, TIRAP, TLR2, TLR3, TLR4, TLR6, TLR7, TLR9, TMED4, TMEM101, TMEM106A, TMEM9B, TNF, TNFRSF10B, TNFRSF19, TNFRSF1A, TNFRSF25,
TNFSF10, TNFSF11, TNFSF14, TNIP2, TP53, TRADD, TRAF2, TRAF3IP2, TRAF5, TRAF6, TRAF7, TRAT1, TREM2, TRIM13, TRIM21, TRIM22, TRIM25, TRIM32, TRIM34, TRIM38, TRIM44, TRIM5, TRIM52, TRIM56, TRIM58,
TRIM6, TRIM62, TRIM68, TRIM8, TRIP6, TSPAN6, TSPYL5, TXN, UBD, UBE2N, UBE2V1, UNC5B, UNC5CL, VAPA, VEGFA, VWF, WDR24, WDR59, WLS, WNT11, WNT16, WNT5A, WWC1, ZDHHC13, ZDHHC17,
ZNF622

Gene list: positive regulation of intracellular signal transduction
Any process that activates or increases the frequency, rate or extent of intracellular signal transduction. (Gene Ontology, GO_1902533)
Link: http://amigo.geneontology.org/amigo/term/GO_1902533
